Curated Gene Ontology annotations of one organism
Evidence codes: ND no data

molecular_function (molecular function, GO:0003674)
- P83690 (GFP-like non-fluorescent chromoprotein): enables, ND

Organism: Montipora efflorescens
